Organism: Rattus norvegicus
Source: Rat Genome Database disease ontology annotations
Evidence codes: IDA direct assay; IEP expression pattern

Genes annotated directly (3):
- Aifm1 (apoptosis inducing factor, mitochondria associated 1): IDA PMID:20879002
- Bad (BCL2-associated agonist of cell death): treatment, IDA PMID:23129268
- Casp12 (caspase 12): IEP PMID:26370333

Disease: Diabetic Cystopathy
Identifier: DOID:9004953
Synonyms: diabetic bladder; diabetic bladder dysfunction
Parent terms: is a bladder disease; is a Diabetes Complications
